Transcription factor: ZNF17 (zinc finger protein 17)
Species: Homo sapiens
Database: ChEA3 tissue library, ovary
Content: genes co-expressed with the factor in samples of this tissue

Co-expressed genes (300):
ZBTB24, RIOX2, METTL15, ZNF227, SEC24B, ARMC2, ZNF184, FAM120B, ASF1A, TET1, SNX2, MAP4K5, CLRN1, TAF9B, AQR, NOL8, ZNF304, PTEN, PGGT1B, METTL18, AC009133.23, MKRN2OS, RPF2, API5, CILK1,
RP11-973N13.2, YES1, CTD-2021K4.1, FYB1, FANCM, ZNF845, RP11-174F8.1, CWC22, ARMC8, WFIKKN2, SAPCD2P1, WDR36, ABCB7, TUBB8B, CICP17, HNRNPA1P33, MED23, CDADC1, TUBAP1, ZNF543, RBP2, MEIS3, ASCC3, ANKRD28, ARID3C,
ZNF629, ZNF468, TOP2B, RNF4, VTA1, CEP295, ALG6, CEBPZ, ZNF155, SRFBP1, ZC2HC1A, PIAS1, RP13-26D14.2, ZNF222, FBXO30, ZNF649, TPP2, GOLGA4, NUS1P3, ELOVL6, STAG1, ZNF880, CCDC25, RP11-307E17.11, RP11-111K18.1,
COPB1, SETD9, SMC2, TIGD4, CYP4F24P, LARS1, PNRC2, IARS1, TTC9B, JMJD1C, LCA5, RPL7, QSER1, PTPRK, OBI1, MMADHC, RP11-321E2.2, EFL1, CACNG3, ZDHHC6, TCEAL8, RP11-313P13.4, XPO4, CHCHD2P2, RP11-104G3.7,
ZNF138, SACK1B, ELF1, CCSER2, PPP3CA, RHBDL2, RP11-8L18.3, RAB1A, FBXO3, VAMP7, U2SURP, BORA, ZNF600, SKIC3, AASDH, CHCHD3P3, HNRNPH2, AP3M1, THOC2, MOSPD1, ALG10, SEPTIN7, CPSF3, GIMAP6, GCNT1,
SCRT2, NECTIN1, LEO1, ZNF30, IGLVIVOR22-2, ARSLP1, NUP58, HELQ, SETX, RAB38, MSL2, PEX3, ZNF146, PDCD6IP, ZNF772, PPP2R3A, RP11-1348G14.7, ERBIN, EEF1AKMT2, ADPRM, AGAP12P, USPL1, ZNF816, WDR38, ZMYM5,
ALCAM, ATG3, TPR, RNF13, TRAPPC13, CFAP58, CTC-360J11.4, HNRNPA1P60, PPIL4, TVP23B, BLZF1, ARFIP1, CRYBG3, TRAF6, CD2AP, PIK3R4, RLF, XPA, SALL4P2, PDSS2, ZNF548, SNX16, SPART, AC097374.2, RAB5A,
TOM1L1, WDHD1, ZNF610, MRPL39, NMD3, DLD, ZNF280C, SUV39H2, PTBP3, LTV1, LYSMD3, TAF1A, RAB14, MRPL1, HBS1L, NDUFAF1, RB1, UPRT, RNF214, CWF19L2, SUCLA2, TBK1, SNX4, RNLS, CENPC,
KIF18A, ZW10, STYK1, SEC23IP, DNAJC21, SACS, YWHAZ, FHIP2A, SOX9, MTDH, GTF2H2C_2, NECTIN3, RARRES2P4, FRG1BP, ANKRA2, PLRG1, COPB2, BBX, ZNF225, ZNF143, MIS18BP1, SPA17, ARHGAP5, AIFM3, AL022067.1,
GOPC, MRPL35, CBLL1, ASPM, MYNN, RP11-476I15.6, CSE1L, SRSF10, RP11-383J24.2, BRCA2, RBM27, DENND1B, RP11-321E2.9, EFL1P1, ZBTB33, IL1RAPL1, ATP2B1, CHD1, TCEAL1, ZNF573, EXOSC3, CIBAR1P1, RP11-274J2.1, EIF3E, TMEM60,
BET1, NCK1, THOC1, KMT5B, PMS2P7, KBTBD3, WRN, WBP4, FASTKD3, CWC27, ZBTB6, IPO11, SLC27A6, SET, CAB39L, C11orf97, COX5BP3, SBNO1, SLC18B1, ESD, CNTRL, ZNF35, TBPL1, OPA1, CPAP,
RP11-299J3.6, XRCC4, SMC4, SMC3, BBS9, TMEM126A, DNAJC19P5, TYW1, LSM12P1, PDCD10, IGKV3D-31, PPP2R5C, LIN9, RMP64, SKA3, FASTKD2, EEA1, NAXE, KCNK10, ZNF551, RP11-330M2.4, MYCBP, STXBP3, CENPF, KAT2B
